Organism: Homo sapiens
Source: DSigDB
Evidence: PubChem bioassay activity

Targets (1):
- CYP2D6 (cytochrome P450 family 2 subfamily D member 6 (gene/pseudogene)): Potency 1.5849 uM

Compound: NBI 27914
